Set: cds1
Species: Danio rerio
Database: FishEnrichr library GO Biological Process 2018
Set type: genes annotated to a Gene Ontology biological process

Genes (53):
- alk (ALK receptor tyrosine kinase)
- apela (apelin receptor early endogenous ligand)
- ccl20a
- ccl20b (C-C motif chemokine ligand 20b)
- ccl25a (C-C motif chemokine ligand 25a)
- ccl25b (C-C motif chemokine ligand 25b)
- ccl32a
- ccl38a
- cd44b (CD44 molecule (IN blood group) b)
- cds2 (CDP-diacylglycerol synthase (phosphatidate cytidylyltransferase) 2)
- cxcl32b
- ddr1 (discoidin domain receptor tyrosine kinase 1)
- ddr2a (discoidin domain receptor tyrosine kinase 2a)
- ddr2b (discoidin domain receptor tyrosine kinase 2b)
- ddr2l (discoidin domain receptor family, member 2, like)
- dusp3a (dual specificity phosphatase 3a)
- dusp3b (dual specificity phosphatase 3b)
- dusp6 (dual specificity phosphatase 6)
- egfra (epidermal growth factor receptor a (erythroblastic leukemia viral (v-erb-b) oncogene homolog, avian))
- epha2a (eph receptor A2 a)
- epha2b (eph receptor A2 b)
- ephb1 (EPH receptor B1)
- ephb2a (eph receptor B2a)
- ephb2b (eph receptor B2b)
- ephb3
- ephb3a (eph receptor B3a)
- ephb4a (eph receptor B4a)
- ephb4b (eph receptor B4b)
- ephb6 (eph receptor B6)
- erbb2 (erb-b2 receptor tyrosine kinase 2)
- erbb3a (erb-b2 receptor tyrosine kinase 3a)
- erbb3b (erb-b2 receptor tyrosine kinase 3b)
- erbb4a (erb-b2 receptor tyrosine kinase 4a)
- fgfr1a (fibroblast growth factor receptor 1a)
- fgfr1b (fibroblast growth factor receptor 1b)
- flt1 (fms related receptor tyrosine kinase 1)
- flt3 (fms related receptor tyrosine kinase 3)
- flt4 (fms related receptor tyrosine kinase 4)
- lmtk2 (lemur tail kinase 2)
- LOC100002392 (chemokine CCL-C17a)
- LOC100329589 (ephrin type-A receptor 7)
- mst1ra (macrophage stimulating 1 receptor a)
- mst1rb (macrophage stimulating 1 receptor b)
- ntrk1 (neurotrophic tyrosine kinase, receptor, type 1)
- pdgfaa (platelet-derived growth factor alpha polypeptide a)
- pdgfab (platelet-derived growth factor alpha polypeptide b)
- pdgfba (platelet derived growth factor subunit Ba)
- pdgfbb (platelet derived growth factor subunit Bb)
- pdgfra (platelet-derived growth factor receptor, alpha polypeptide)
- ret (ret proto-oncogene receptor tyrosine kinase)
- si:ch73-40a2
- tyro3 (TYRO3 protein tyrosine kinase)
- xcl32a
